disorder of sexual development
Homo sapiens, Rat Genome Database disease ontology annotations

A gonadal disease that is characterized by atypical development of chromosomal, gonadal, or anatomic sex.

Identifier: DOID:1923
Synonyms: ambiguous genitalia; disorder of sexual differentiation; Disorders of Sex Development; disorders of sexual development; genital ambiguities; Genital Ambiguity
Parent terms: is a gonadal disease; is a Urogenital Abnormalities
Child terms with annotated genes: Mullerian aplasia and hyperandrogenism (1); methemoglobinemia and ambiguous genitalia (1); cryptorchidism (183); hyperandrogenism (7); gynecomastia (23); gonadal dysgenesis (67); pseudohermaphroditism (6); androgen insensitivity syndrome (4); Adrenogenital Syndrome (23); Campomelic Dysplasia with Autosomal Sex Reversal (1); Sex Chromosome Disorders of Sex Development (41); 46, XY Disorders of Sex Development (59); 46, XX Disorders of Sex Development (42); Ovotesticular Disorders of Sex Development (1); Microcephaly, Facial Dysmorphism, Renal Agenesis, and Ambiguous Genitalia Syndrome (1)
Evidence codes: EXP inferred from experiment; IAGP association of genotype and phenotype; ISO sequence orthology

Genes annotated directly (28):
- AKR1C1 (aldo-keto reductase family 1 member C1): EXP from CTD PMID:25304492
- AKR1C2 (aldo-keto reductase family 1 member C2): EXP from CTD PMID:25304492
- AKR1C3 (aldo-keto reductase family 1 member C3): EXP from CTD PMID:25304492
- AMH (anti-Mullerian hormone): susceptibility, IAGP PMID:1483695
- AR (androgen receptor): IAGP from ClinVar PMID:10359561; IAGP from ClinVar PMID:25741868
- ARX (aristaless related homeobox): IAGP from ClinVar PMID:25741868
- C2CD3 (C2 domain containing 3 centriole elongation regulator): IAGP from ClinVar PMID:25741868
- CBX2 (chromobox 2): IAGP from ClinVar; ISO PMID:9641679
- CYP11B1 (cytochrome P450 family 11 subfamily B member 1): IAGP from ClinVar PMID:24033266; IAGP from ClinVar PMID:25741868
- CYP17A1 (cytochrome P450 family 17 subfamily A member 1): IAGP from ClinVar PMID:25741868
- CYP21A2 (cytochrome P450 family 21 subfamily A member 2): IAGP from ClinVar PMID:20080860; IAGP from ClinVar PMID:25741868
- DHX37 (DEAH-box helicase 37): IAGP from ClinVar PMID:25741868
- EP300 (EP300 lysine acetyltransferase): IAGP from ClinVar PMID:25741868
- FLNA (filamin A): IAGP from ClinVar PMID:25741868
- FREM2 (FRAS1 related extracellular matrix 2): IAGP from ClinVar PMID:18203166
- HESX1 (HESX homeobox 1): IAGP from ClinVar PMID:19093031
- HSD17B3 (hydroxysteroid 17-beta dehydrogenase 3): EXP from CTD PMID:17071532; IAGP PMID:8075637
- KIF1A (kinesin family member 1A): IAGP from ClinVar PMID:25741868
- LHCGR (luteinizing hormone/choriogonadotropin receptor): EXP from CTD PMID:22615892
- MAGEL2 (MAGE family member L2): IAGP from ClinVar PMID:24076603
- MYRF (myelin regulatory factor): IAGP from ClinVar; IAGP from ClinVar PMID:25741868
- NFIX (nuclear factor I X): IAGP from ClinVar PMID:25741868
- NR5A1 (nuclear receptor subfamily 5 group A member 1): IAGP from ClinVar; IAGP from ClinVar PMID:25741868
- OGT (O-linked N-acetylglucosamine (GlcNAc) transferase): IAGP from ClinVar PMID:25741868
- POR (cytochrome p450 oxidoreductase): IAGP from ClinVar PMID:25741868
- SRD5A2 (steroid 5 alpha-reductase 2): IAGP from ClinVar PMID:10718838
- TBCE (tubulin folding cofactor E): IAGP from ClinVar PMID:16199547
- WT1 (WT1 transcription factor): IAGP from ClinVar; IAGP from ClinVar PMID:25145932

Genes annotated directly: IAGP from ClinVar (18):
WWOX KISS1 DHH PROK2 MAMLD1 SOX4 SPRY4 MAP3K1 GPRC6A FOXP1 RXFP2 CACNA1A PROP1 FGFR2 PLXNA3 KMT5B GHRHR CCDC141

Further genes annotated to more specific terms (296):
ABCC8, ACTB, ACTG1, ADA2, ADAMTS16, ADNP, AFF3, AKR1C4, ALX4, AMHR2, ANAPC10, ANKRD11, ANOS1, ANXA5, APC, ARCN1, ARID1B, ARMC9, ATP1A3, ATRX, AVPR1A, AVPR2, BBIP1, BCL2L1, BICD2,
BMP15, BMPR2, BNC1, BRD4, BRF1, BTD, CACNA1D, CAMK2B, CASP3, CAT, CBL, CDAN1, CDC45, CDK13, CFTR, CHD4, CHD7, CHRM3, CHRNG, CIC, CLPP, CLTC, COL11A1, COL2A1, COL4A4,
COLEC11, CREBBP, CTU2, CUL4B, CYB5A, CYP11A1, CYP19A1, DAP3, DCC, DHCR7, DMRT1, DMRT2, DNMT3A, DPAGT1, DYNC1H1, DYRK1A, EBF3, EIF2S3, ELP4, ERAL1, ERF, ESR1, ESR2, EZH2, FANCD2,
FANCL, FAS, FAT4, FBLN1, FBN1, FBN2, FGF8, FGFR1, FGFR3, FKBP4, FMR1, FOXA2, FOXRED1, FRAS1, FRMPD4, FSHR, GATA4, GCH1, GFER, GH1, GLB1, GLI2, GNAS, GNRH1, GNRHR,
GPN2, GPX4, GREB1L, GRIN2B, H6PD, HARS2, HCFC1, HDAC2, HDAC8, HHAT, HIBCH, HNRNPCL1, HNRNPK, HOXD13, HROB, HS6ST1, HSD11B1, HSD17B4, HSD3B2, HSF1, HTR4, HTRA2, IGF1, IGF1R, IGFALS,
IGFBP3, IL17RD, IL1RAPL1, IL6ST, INSL3, INSR, IQGAP1, KANSL1, KAT6A, KAT6B, KAT7, KDM5A, KIF11, KIF4A, KISS1R, KLB, KMT2A, KMT2D, KRAS, LARS2, LAS1L, LEPR, LGR4, LHB, LINS1,
LMNA, LRP2, LTBP3, MAP2K2, MAP3K7, MASP1, MCM9, MECP2, MED13L, MEFV, MEGF8, METTL23, MFSD2A, MKS1, MRPL49, MRPS22, MSX1, MT-TE, NAA15, NAA30, NF1, NFKBIA, NGF, NHLH2, NIPBL,
NLGN3, NONO, NOS2, NR0B1, NR2F2, NR3C1, NRXN1, NSD1, NSD2, NUP107, NUP188, OCRL, ORC1, OTOA, OTX2, PAX3, PAX6, PCLO, PDE8B, PEX5, PHF6, PHIP, PIK3CA, PIRC66, PKD1,
PLEKHG2, PLOD1, PMM2, PNPLA6, POLD1, POLE, POLG, POLR3B, POU6F2, PPARG, PPM1D, PPP1CB, PPP1R21, PPP2R3C, PPP2R5D, PRKAR1A, PRL, PROKR2, PSMC3IP, PTCH1, PTCHD1, PTEN, PTGS2, PTPN11, PUF60,
RAB3GAP1, RAC1, RBBP5, RELA, REN, RFT1, RPS6KA3, RSPO1, RYR1, SAMD9, SCN2A, SEMA3F, SETD5, SH3BP2, SIN3A, SLC26A2, SLC35A2, SLC5A2, SMAD4, SMARCA2, SMARCA4, SMCHD1, SOD1, SOD2, SOHLH1,
SOS1, SOX10, SOX11, SOX8, SOX9, SPIDR, SPTAN1, SRA1, SRCAP, SRY, STAG2, STAR, STAT1, STS, STXBP1, SYNE1, SYNE2, SZT2, TAC3, TACR3, TAF1, TAF6, TAFAZZIN, TANC2, TCF12,
TCF4, THOC6, TMCO1, TRIP12, TSPYL1, TWNK, TYRO3, UBE2A, USP9X, VARS2, VDR, WDR11, WDR44, WDR81, WNT4, ZBTB20, ZC4H2, ZFPM2, ZFPM2-AS1, ZNRF3, ZSWIM7
